GO term: leukocyte chemotaxis involved in immune response
Species: Danio rerio
Database: Gene Ontology annotations
Description: The movement of an immune cell in response to an external stimulus a part of an immune response.
Identifier: GO:0002233
Synonyms: immune cell chemotaxis during immune response; leucocyte chemotaxis during immune response
Parent terms: is a leukocyte migration involved in immune response; is a leukocyte chemotaxis
Aspect: biological process
Evidence codes: IMP mutant phenotype

Genes annotated directly (1):
- nsmaf (neutral sphingomyelinase (N-SMase) activation associated factor): acts upstream of or within, IMP PMID:22802420
